Gene set: cholesterol
Species: Homo sapiens
Database: Harmonizome dataset GAD Gene-Disease Associations
Set type: disease
Association: gene-disease associations curated from genetic association studies
Measurement: genetic association by data aggregation from genome-wide association and other genetic association studies

Genes (274):
ABCA1, ABCG5, ABCG8, ACVRL1, ADAM23, ADAMTS12, ADAMTSL1, ADIPOR2, AFF3, AFTPH, ALDH7A1, ANO3, APC, APOA5, APOB, APOC1, APOC3, APOE, ARHGAP10, ASPA, ASTN2, ATOSA, ATP12A, ATP2B2, AUTS2,
B4GALT1, BBS9, C1orf87, C3, CACNA2D4, CADPS, CCBE1, CCDC174, CCDC7, CDHR1, CELSR2, CENPC, CETP, CHODL, CLCNKA, CLMN, CNTNAP2, COG3, COL25A1, CPO, CTNNA3, CYBA, CYP2U1, CYP3A4, CYP46A1,
DAXX, DGKH, DLGAP1, DMXL2, DNAH11, DNAH2, DOCK4, DOCK6, DOCK7, DOK6, DPP10, ECPAS, EDA, EDN3, EFCAB13, EGFLAM, ENPEP, ETFA, EVI5, FADS1, FADS2, FAM107B, FAM135B, FAM163A, FAM186A,
FAP, FBN1, FBXL17, FBXL7, FOXN3, FRK, FRMD3, FRMD6, FSTL1, FUT2, GALNT14, GBP7, GCKR, GCNT2, GCSAML, GLIS1, GNA12, GPAM, GRM1, GSG1L, HAO1, HECTD4, HFE, HHAT, HIVEP1,
HLA-DRA, HMGCR, HNF1A, HNF4A, HPR, ICA1, IFIH1, IGSF21, IRAG1, IRAG2, ITGA8, ITIH4, ITPR1, ITPR2, KCNIP4, KCNK10, KCNMA1, KIAA1210, KLF6, KLHL13, KMT2A, KSR2, KYNU, LARGE1, LDAH,
LDLR, LEMD1, LGALS8, LHPP, LIMCH1, LMBR1, LMX1A, LRP2, LRRC3B, LTBP1, LVRN, LYRM4, MACO1, MACROD2, MAPKAP1, MAST4, MCC, MED12L, MEGF11, MGAT4C, MID2, MKLN1, MNAT1, MRPL3, MTARC1,
MTMR7, MTSS1, MYLIP, MYO16, MYO3B, MYOM1, NELL1, NKAIN2, NPAS2, NPC1L1, NPY, NR1H4, NRG3, NRXN1, NUDT6, OPCML, OPRM1, OR51E1, OSBPL3, OSBPL6, OVCH1, OXTR, PALLD, PAMR1, PCSK9,
PDE4D, PDGFRL, PDLIM5, PGM1, PHACTR1, PHF20, PHF21B, PHTF2, PKNOX1, PKP1, PLA2G7, PLEC, PLEKHA7, POLB, POLR1D, POU6F2, PRDM16, PRKACB, PRKCA, PTEN, PTGER3, PTPRD, PTPRT, RAB3GAP1, RAF1,
RAPGEF6, RASSF8, RBMS3, REV1, RGS7, RIOK2, RNF150, ROBO2, ROR1, RORA, RPA3, RPS18, RSBN1L, SCUBE1, SEMA5A, SGCZ, SGMS2, SKAP2, SLC22A1, SLC24A3, SLC25A21, SLC25A51, SLC30A8, SLC7A8, SLCO1B1,
SLIT3, SMR3A, SPMIP4, SPTY2D1, SSH1, ST3GAL4, STIM1, STK10, STXBP4, SUGP1, SUSD4, SYBU, SYT17, TAPBP, TEKT5, TENM2, TEX36, TFPT, TIMD4, TJP2, TLE2, TMEM131L, TMEM132D, TMPRSS15, TNNI3K,
TOMM40, TOP1, TPCN2, TRAF3IP2, TRHR, TRPS1, TSHZ2, TSPAN5, TTC28, TTC39B, TTC7A, TTF2, VPS52, WDFY4, WDR72, WWC2, WWOX, ZNF101, ZNF257, ZNF286B, ZNF492, ZNF804B, ZPR1, ZYG11B
